Set: CAOV4 OVARY
Species: Homo sapiens
Database: Enrichr library Cancer Cell Line Encyclopedia
Set type: genes highly expressed in a cancer cell line relative to other lines
Resource: https://portals.broadinstitute.org/ccle/home

Genes (187):
ADAMTS15 AFDN-DT AHCTF1 AJAP1 AKAP6 ANO2 APOA1 APOE ARID4B ARMC3 ATP1A4 ATP6V1B1 BBOX1 BCAM BCKDHA C10orf67 C1orf56 CATSPERE CATSPERG CCDC146 CCNA1 CDH6 CGN CHODL CKMT2
CLDN10 CLDN16 CLDN9 CLEC4M CLIC5 CNST CP CSRNP3 CTTNBP2 CYP4X1 DAPL1 DBIL5P2 DOK7 DRC3 DYNLRB2 EDEM3 EGFL6 EMX2 EMX2OS ENDOU EPCIP-AS1 EPS8L1 ERBB4 FAM81B FER1L5
FGF16 FGF18 FH FLG FMO4 GABRA2 GAL3ST2 GALNT17 GGPS1 GGT6 GJA8 GLIS3-AS1 GOLPH3L GORAB GP6 H19 HHLA1 HIF3A HPN IGF1 IL4I1 ITIH5 IVNS1ABP KASH5 KCNB1
KCNIP4 KLHL14 KLK10 KLK11 KLK5 KLK6 KLK8 KRT23 LINC00113 LIX1 LMO3 LOC100505650 LOC100505912 LOC100506161 LOC100507218 LOC100507277 LOC283392 LOC339535 LOC728978 LRRN1 LRRTM1 LY6G6C MAL MDH1B MORN5
MSLN MST1 MTMR10 MUC16 NME5 NPAS3 NRAD1 NTN1 NTN5 ODR4 OR2L13 OR2W1 OR3A1 OR3A2 OR7D2 OTUD7B PALMD PART1 PAX8 PCDHA9 PCDHGA10 PEX11B PNOC POGZ POLR3C
PRKAB2 PTGDS PTGS1 PTH2R RAB11FIP4 RAI2 RAPGEF3 RBM8A REC8 RHEX RNF115 RNF2 RPRD2 RYR1 SAP25 SCGB1D2 SCGB2A1 SCNN1D SETDB1 SIAH3 SLC34A2 SLC6A12 SLC6A13 SMPDL3B SOX17
SPACA6 SPOCK2 SPON1 SRGAP3 SSC4D SST SSUH2 ST6GAL2 ST6GALNAC1 SWT1 SYCE1 SYNDIG1 TARBP1 TARS2 TAS2R7 TAS2R9 TBCE TFB2M TMEM132C TMEM161B TMOD1 TMPRSS3 TPR TRIM58 TRMT1L
TSEN15 UPK1B VPS45 VPS72 VTCN1 WFDC2 WNT10A WT1 WT1-AS ZNF669 ZNF670 ZNF717
